# oxysterol 7-alpha-hydroxylase activity (GO:0008396)

Organism: Homo sapiens
Source: miEAA, GO Annotations indirect mature

microRNAs (28):
hsa-miR-455-3p hsa-miR-6840-3p hsa-miR-6764-5p hsa-miR-6895-5p hsa-miR-219b-3p hsa-miR-6499-3p hsa-miR-302f hsa-miR-4455 hsa-miR-4795-5p hsa-miR-6851-5p hsa-miR-3689d hsa-miR-6867-5p hsa-miR-17-5p hsa-miR-1296-5p hsa-miR-7160-3p hsa-miR-3650 hsa-miR-6086 hsa-miR-9-5p hsa-miR-4512 hsa-miR-1915-3p hsa-miR-4487 hsa-miR-335-5p hsa-miR-558 hsa-miR-3160-3p hsa-miR-6516-5p
hsa-miR-574-5p hsa-miR-377-5p hsa-miR-7847-3p
